Organism: Drosophila melanogaster
Source: Alliance of Genome Resources curated wild-type expression

Genes expressed here (2):
- Ten-m (Tenascin major): (wandering third instar larval stage, immunohistochemistry) PMID:9142491
- tsh (teashirt): (adult stage, in situ reporter) PMID:10704395

Structure: pleural wing sclerite
Ventrally located sclerite of the wing hinge, located immediately posterior to the pleural wing process (FBbt:00004595) and distal to the axillary pouch (FBbt:00004745).
Identifier: FBbt:00004733
Synonyms: pleural sclerite
Parent terms: is a wing sclerite
